# mRNA cap binding complex

Organism: Homo sapiens
Source: miEAA, miRPathDB GO Cellular component mature

microRNAs (11):
hsa-miR-6822-5p, hsa-miR-103a-3p, hsa-miR-6750-5p, hsa-miR-4666a-5p, hsa-miR-185-5p, hsa-miR-497-5p, hsa-miR-3162-5p, hsa-miR-505-5p, hsa-miR-31-3p, hsa-miR-34c-3p, hsa-miR-7-2-3p
